Organism: Homo sapiens
Source: Gene Ontology annotations
Aspect: biological process
Evidence codes: IDA direct assay; IEA electronic annotation; IMP mutant phenotype; ISS sequence or structural similarity; NAS non-traceable author statement

Genes annotated directly (8):
- ORM2 (orosomucoid 2): involved in, IDA (has output IL1RN) PMID:8774350
- HMGB1 (high mobility group box 1): involved in, IDA PMID:12765338; IEA
- IGHD (immunoglobulin heavy constant delta): involved in, IDA (has output IL1RN) PMID:8774350; IEA
- ORM1 (orosomucoid 1): involved in, IDA (has output IL1RN) PMID:8774350
- GSDMD (gasdermin D): involved in, IDA PMID:33883744
- TLR4 (toll like receptor 4): involved in, ISS; IEA
- SAA1 (serum amyloid A1): involved in, NAS PMID:12857601
- TMED10 (transmembrane p24 trafficking protein 10): involved in, IMP PMID:32272059; IEA

Genes annotated directly: involved in, IEA (5):
HAVCR2, HMGB1P1, PANX1, PANX2, PANX3

Further genes annotated to more specific terms (61):
- AGER (advanced glycosylation end-product specific receptor)
- AIM2 (absent in melanoma 2)
- APP (amyloid beta precursor protein)
- AZU1 (azurocidin 1)
- CALCA (calcitonin related polypeptide alpha)
- CAMP (cathelicidin antimicrobial peptide)
- CARD8 (caspase recruitment domain family member 8)
- CASP1 (caspase 1)
- CASP8 (caspase 8)
- CCL19 (C-C motif chemokine ligand 19)
- CCL3 (C-C motif chemokine ligand 3)
- CD36 (CD36 molecule (CD36 blood group))
- CLEC7A (C-type lectin domain containing 7A)
- EGR1 (early growth response 1)
- F2RL1 (F2R like trypsin receptor 1)
- FZD5 (frizzled class receptor 5)
- GBP5 (guanylate binding protein 5)
- HK1 (hexokinase 1)
- HSPB1 (heat shock protein family B (small) member 1)
- IFI16 (interferon gamma inducible protein 16)
- IFNG (interferon gamma)
- IL16 (interleukin 16)
- IL17A (interleukin 17A)
- IL6 (interleukin 6)
- INAVA (innate immunity activator)
- ISL1 (ISL LIM homeobox 1)
- JAK2 (Janus kinase 2)
- LGALS9 (galectin 9)
- LILRA2 (leukocyte immunoglobulin like receptor A2)
- LILRA5 (leukocyte immunoglobulin like receptor A5)
- LPL (lipoprotein lipase)
- MALT1 (MALT1 paracaspase)
- MEFV (MEFV innate immunity regulator, pyrin)
- MIR144 (microRNA 144)
- MIR206 (microRNA 206)
- MYD88 (MYD88 innate immune signal transduction adaptor)
- NAIP (NLR family apoptosis inhibitory protein)
- NLRC4 (NLR family CARD domain containing 4)
- NLRP1 (NLR family pyrin domain containing 1)
- NLRP10 (NLR family pyrin domain containing 10)
- NLRP12 (NLR family pyrin domain containing 12)
- NLRP2 (NLR family pyrin domain containing 2)
- NLRP3 (NLR family pyrin domain containing 3)
- NOD1 (nucleotide binding oligomerization domain containing 1)
- NOD2 (nucleotide binding oligomerization domain containing 2)
- P2RX7 (purinergic receptor P2X 7)
- PYCARD (PYD and CARD domain containing)
- PYDC1 (pyrin domain containing 1)
- RELA (RELA proto-oncogene, NF-kB subunit)
- RIPK2 (receptor interacting serine/threonine kinase 2)
- S100A13 (S100 calcium binding protein A13)
- SMAD3 (SMAD family member 3)
- STAT3 (signal transducer and activator of transcription 3)
- STMP1 (short transmembrane mitochondrial protein 1)
- TLR6 (toll like receptor 6)
- TLR8 (toll like receptor 8)
- TNF (tumor necrosis factor)
- TRIM16 (tripartite motif containing 16)
- TYROBP (transmembrane immune signaling adaptor TYROBP)
- USP50 (ubiquitin specific peptidase 50)
- WNT5A (Wnt family member 5A)

GO term: positive regulation of interleukin-1 production
Any process that activates or increases the frequency, rate, or extent of interleukin-1 production.
Identifier: GO:0032732
Synonyms: positive regulation of IL-1 production; up regulation of interleukin-1 production; up-regulation of interleukin-1 production; upregulation of interleukin-1 production
Parent terms: is a positive regulation of cytokine production; is a regulation of interleukin-1 production
Regulates: positively regulates interleukin-1 production
Child terms with annotated genes: positive regulation of interleukin-1 alpha production (5); positive regulation of interleukin-1 beta production (63)
